Organism: Homo sapiens
Source: Probes & Drugs

Targets (4):
- ADORA1 (adenosine A1 receptor): agonist; biochemical pActivity 8.55; cellular pActivity 8.82
- ADORA2A (adenosine A2a receptor): agonist; biochemical pActivity 6.68
- ADORA2B (adenosine A2b receptor): agonist; biochemical pActivity 5.0
- ADORA3 (adenosine A3 receptor): agonist; biochemical pActivity 6.22

Compound: TCPA
